Organism: Homo sapiens
Source: Gene Ontology annotations
Aspect: biological process
Evidence codes: IDA direct assay; IEA electronic annotation; ISS sequence or structural similarity; NAS non-traceable author statement

Genes annotated directly (4):
- CD80 (CD80 molecule): involved in, NAS PMID:9915850
- CCL19 (C-C motif chemokine ligand 19): involved in, ISS
- SOCS5 (suppressor of cytokine signaling 5): involved in, ISS; IEA
- ANXA1 (annexin A1): involved in, IDA PMID:17008549

GO term: positive regulation of T-helper 1 cell differentiation
Any process that activates or increases the frequency, rate or extent of T-helper 1 cell differentiation.
Identifier: GO:0045627
Synonyms: up regulation of T-helper 1 cell differentiation; up-regulation of T-helper 1 cell differentiation; upregulation of T-helper 1 cell differentiation
Parent terms: is a positive regulation of immune effector process; is a positive regulation of T-helper cell differentiation; is a regulation of T-helper 1 cell differentiation
Regulates: positively regulates T-helper 1 cell differentiation
